# long spindle

Organism: Schizosaccharomyces pombe
Source: PomBase single-locus phenotype annotations

A spindle phenotype in which the spindle is longer than normal.

Genes whose perturbation gives this phenotype (1):
- wee1 (protein kinase Wee1): wee1delta (deletion, microscopy) PMID:38166399

Further genes annotated to more specific terms (36):
cut7, imp1, spo6, dis3, klp8, spo5, alp7, asp1, spo4, msd1, cdc48, mis12, dam1, rng2, mto1, sad1, dcn1, mad2, moe1, klp2, csi2, gtb1, mal3, pkl1, dad2,
sim4, skb15, mis6, klp6, mzt1, klp5, int6, pim1, atg7, mis4, mal2

Identifier: FYPO:0000730
Synonyms: elongated spindle; increased spindle length; long spindles
Parent terms: is a abnormal spindle morphology
Child terms with annotated genes: long mitotic spindle (33); long meiotic spindle (5)
